# netrin-activated signaling pathway (GO:0038007)

Organism: Homo sapiens
Source: miEAA, GO Annotations indirect mature

microRNAs (12):
- hsa-let-7c-5p
- hsa-let-7e-5p
- hsa-miR-1-3p
- hsa-miR-106b-5p
- hsa-miR-135a-5p
- hsa-miR-138-5p
- hsa-miR-193a-3p
- hsa-miR-21-5p
- hsa-miR-320a-3p
- hsa-miR-379-5p
- hsa-miR-543
- hsa-miR-7-5p
